Organism: Homo sapiens
Source: Harmonizome dataset GO Biological Process Annotations 2023
Set type: biological process
Association: gene-biological process associations from curated gene annotations
Measurement: association by literature curation

Genes (12):
ATP6V1F, TMEM9, ATP6AP2, ATP6V1A, RNASEK, ATP6AP1, ATP6V1H, CLCN3, ATP6V1D, ATP6V0B, ATP6V0A1, ATP6V0C

Gene set: endosomal lumen acidification
Any process that reduces the pH of the endosomal lumen, measured by the concentration of the hydrogen ion. (Gene Ontology, GO_0048388)
Link: http://amigo.geneontology.org/amigo/term/GO_0048388
